Organism: Homo sapiens
Source: DGIdb

Targets (4):
- BRD2 (bromodomain containing 2): inhibitor; ChEMBL
- BRD3 (bromodomain containing 3): inhibitor; ChEMBL
- BRD4 (bromodomain containing 4): inhibitor; ChEMBL, TTD
- BRDT (bromodomain testis associated): inhibitor; ChEMBL

Compound: RO-6870810
